# Salsalate Action Pathway

Organism: Mus musculus
Source: SMPDB, Enrichment Map gene sets
Note: members projected from human orthologs

Genes (28):
Akr1c18, Alox12, Alox12b, Alox15, Alox5, Alox8, Cbr1, Cyp2b10, Cyp2c65, Cyp2e1, Cyp2j6, Cyp2u1, Cyp4a32, Cyp4f15, Cyp4f17, Cyp4f18, Ephx2, Ggt1, Gpx1, Lta4h, Ltc4s, Prxl2b, Ptgds, Ptges, Ptgis,
Ptgs1, Ptgs2, Tbxas1

Identifier: SMP0000707
